Organism: Homo sapiens
Source: Harmonizome dataset HMDB Metabolites of Enzymes
Set type: metabolite
Association: protein-metabolite associations by manual literature curation
Measurement: association by literature curation

Genes (34):
- MOGAT1 (monoacylglycerol O-acyltransferase 1)
- MOGAT3 (monoacylglycerol O-acyltransferase 3)
- SLC27A1 (solute carrier family 27 member 1)
- CPT1A (carnitine palmitoyltransferase 1A)
- MGLL (monoglyceride lipase)
- CETP (cholesteryl ester transfer protein)
- APOA5 (apolipoprotein A5)
- APOC3 (apolipoprotein C3)
- APOE (apolipoprotein E)
- APOA1 (apolipoprotein A1)
- PNPLA4 (patatin like domain 4, phospholipase and triacylglycerol lipase)
- CPT1B (carnitine palmitoyltransferase 1B)
- CEL (carboxyl ester lipase)
- PNLIPRP2 (pancreatic lipase related protein 2 (gene/pseudogene))
- MOGAT2 (monoacylglycerol O-acyltransferase 2)
- PNLIP (pancreatic lipase)
- DGAT2 (diacylglycerol O-acyltransferase 2)
- CPT2 (carnitine palmitoyltransferase 2)
- LIPA (lipase A, lysosomal acid type)
- LIPF (lipase F, gastric type)
- APOB (apolipoprotein B)
- CES1 (carboxylesterase 1)
- APOA4 (apolipoprotein A4)
- PNPLA3 (patatin like domain 3, 1-acylglycerol-3-phosphate O-acyltransferase)
- MTTP (microsomal triglyceride transfer protein)
- LIPE (lipase E, hormone sensitive type)
- DGAT1 (diacylglycerol O-acyltransferase 1)
- PLB1 (phospholipase B1)
- LPL (lipoprotein lipase)
- PNLIPRP1 (pancreatic lipase related protein 1)
- P4HB (prolyl 4-hydroxylase subunit beta)
- LIPC (lipase C, hepatic type)
- CD36 (CD36 molecule (CD36 blood group))
- LIPG (lipase G, endothelial type)

Set: TG(20:3n6/18:2(9Z,12Z)/22:4(7Z,10Z,13Z,16Z))
Link: http://www.hmdb.ca/metabolites/HMDB53836
